Organism: Homo sapiens
Source: TransmiR v3, ChIP-seq

Level 1: binding at a predicted promoter (19):
hsa-mir-626, hsa-mir-642a, hsa-mir-4638, hsa-mir-10522, hsa-mir-133a-2, hsa-mir-7-3, hsa-mir-6073, hsa-mir-12136, hsa-mir-1302-10, hsa-mir-3174, hsa-mir-1-1, hsa-mir-4485, hsa-mir-4793, hsa-mir-6859-2, hsa-mir-4508, hsa-mir-2276, hsa-mir-1302-3, hsa-mir-29b-2, hsa-mir-29c

Level 2: binding at a promoter supported by high-throughput data (48):
- hsa-mir-105-1
- hsa-mir-105-2
- hsa-mir-106b
- hsa-mir-1256
- hsa-mir-1306
- hsa-mir-1307
- hsa-mir-25
- hsa-mir-3115
- hsa-mir-3122
- hsa-mir-3192
- hsa-mir-3618
- hsa-mir-3662
- hsa-mir-3677
- hsa-mir-3680-1
- hsa-mir-4295
- hsa-mir-4326
- hsa-mir-4438
- hsa-mir-4644
- hsa-mir-4721
- hsa-mir-4723
- hsa-mir-4727
- hsa-mir-5001
- hsa-mir-5009
- hsa-mir-5089
- hsa-mir-5091
- hsa-mir-5094
- hsa-mir-548d-1
- hsa-mir-548o-2
- hsa-mir-5697
- hsa-mir-630
- hsa-mir-641
- hsa-mir-6516
- hsa-mir-6747
- hsa-mir-6759
- hsa-mir-6797
- hsa-mir-6805
- hsa-mir-6816
- hsa-mir-6832
- hsa-mir-6850
- hsa-mir-6851
- hsa-mir-6857
- hsa-mir-6859-3
- hsa-mir-7111
- hsa-mir-762
- hsa-mir-767
- hsa-mir-877
- hsa-mir-93
- hsa-mir-940

Transcription factor: ZZZ3 (zinc finger ZZ-type containing 3)
